NEURODEVELOPMENTAL DISORDER WITH DYSMORPHIC FACIES AND CEREBELLAR HYPOPLASIA
Homo sapiens, Rat Genome Database disease ontology annotations

This is an autosomal recessive disorder characterized by global developmental delay and intellectual disability. Brain imaging shows abnormalities of the cerebellum.

Identifier: DOID:9007202
Synonyms: EXOC2-RELATED DISORDER; NEDFACH
Parent terms: is a cerebellar hypoplasia; is a Facies
Evidence codes: IAGP association of genotype and phenotype

Genes annotated directly (1):
- EXOC2 (exocyst complex component 2): IAGP from ClinVar; IAGP from OMIM; IAGP from ClinVar PMID:25741868; 1 more
